Autosomal dominant hyper IgE syndrome
Homo sapiens, Enrichr library Rare Diseases GeneRIF Gene Lists

Set type: genes associated with a disease
Resource: https://www.ncbi.nlm.nih.gov/gene/about-generif

Genes (33):
DOCK8 IL21 CHEK1 IL13 MMP9 HIF1A CAMP UST IL1RN PGM3 KLRK1 IGHE CFH TLR2 MMP8 IL10 GAD2 IRAK4 MMP3 SNRPD3 FCER2 ATR STAT3 IL21R STK4
STAT1 TLR4 CCDC88A TYK2 AICDA TLR9 IL17A TGFBR1
